Gene set: dorsolateral part of m1A
Species: Mus musculus
Database: Enrichr library Allen Brain Atlas
Set type: genes expressed above or below the brain average in a brain structure
Resource: http://www.brain-map.org/

Up-regulated or higher (301):
Acer3, Actbl2, Actn2, Adam12, Adam28, Adcy7, Adgrg6, Adh4, Adra2b, Alas2, Aloxe3, Ambn, Amhr2, Angpt4, Ankk1, Ankrd44, Anxa1, Ap1s2, Apoh, Asgr2, Atm, Atp7b, Atpsckmt, Axin2, Birc3,
Bnc2, Btn2a2, C16ORF78, C19ORF40, C19ORF66, C2cd4c, C2ORF61, Cachd1, Calcrl, Casp2, Casp4, Casp8, Catsperb, Cavin1, Ccin, Ccl1, Cd3g, Cd84, Cdc25c, Cdh19, Cecr2, Celsr1, Chrna9, Cidea, Ciita,
Col1a1, Cop1, Cplx3, Crybb2, Crybb3, Crygc, Crygd, CXORF23, Cxxc4, Cysltr2, Cyth4, Dclre1c, Ddo, Dpy19l2, Dsg4, Dydc1, Dzip3, Edn1, Edn2, Ednra, Egflam, Elmod2, Elp4, Enam, Ephb1,
Ephx3, Exd1, Fabp4, Fam151b, Fam162b, Fam180a, Fam3b, Fancc, Fat4, Fbxl7, Fcgrt, Frem2, Fxyd4, Gabrr1, Gabrr2, Gbp2, Gins2, Gipc2, Gli3, Gnat2, Gpr33, Gpr55, Gtf3a, Gys2, Haus7,
Hgd, HIST2H2BF, Hpx, Hyal4, Icmt, Ifna4, Igfals, Il17d, Iqcf5, Irx2, Itga8, Kat2b, Kel, Kif6, Klrg2, Krt36, Krt6b, Krt81, Krtap15-1, Lcn6, Lct, Lef1, Lims2, Lipc, Litaf,
Lmf1, LOC102723903, Lpxn, Lrfn3, Lrig3, Lrrc19, Lrrc3c, Lrrk1, Ly6g6d, Lypd6b, Mab21l1, Mcub, Mei1, Mei4, Minpp1, Mmp27, Morn2, Mpl, Mrc1, Mrgprx3-ps, MRGPRX4, Ms4a3, Ms4a8a, Msr1, Mynn,
Myocd, Mzt1, Naa50, Nek3, Nek8, Neto2, Neurl2, Neurod4, Nfkb2, Nherf4, Nid1, Nkain3, Npm3, Npnt, Nr1h3, Nr2e1, Nrk, Nt5c2, Nup35, Oplah, Or10s1, Or13j1, Or1b1, OR1L6, OR1S1,
OR3A3, Or4n5, Or51i2, Or56a4, Or6a2, Or6n1, Or8i2, Or9a2, Or9q1, Otx2, P2ry14, Pank2, Papln, Pawr, Pcdh18, Pcdh7, Pdcl2, Pex7, Pfas, Pfkfb1, Pgpep1l, Phldb2, Pigc, Pigv, Pitx2,
Pkhd1, Plac8l1, Plxdc1, Ppara, Ppp1r35, Prkag3, Prkd1, Prpf4, Prps1l1, Prss27, Prss41, Rag2, Ramp1, Rasgrp2, Rbpms, Rdm1, Rfx6, Ripor3, Rnase11, Rnase12, Rnf111, Rnf144a, Rpl27, Rptn, Rtkn2,
Rxrg, S100a6, Samd11, Scarf2, Sema3f, Sema6a, Sh2d1a, Sh2d4a, Shbg, Slc11a1, Slc25a29, Slc2a2, Slc2a9, Slc47a1, Slc5a12, Slc6a18, Slc6a20b, SLCO1B3, SLFN12L, Smc4, Smpdl3b, Sox14, Sox17, Sp1, Spata25,
Spats1, Spo11, Spopl, Srd5a1, Srpk3, Stag2, Stx3, Taar6, Tbc1d21, Tbc1d25, Tceal7, Tcf7l2, Tes, Tex11, Thbd, Tigd2, Tktl2, Tlcd2, Tmbim4, Tmem132c, Tmem39a, Tnfrsf11a, Tpd52l1, Traf4, Trim50,
TRIM6-TRIM34, Ttll10, Ttn, Tut4, Txndc8, Ube2e1, Ube2t, Ubqln2, Ugt3a1, Vax1, Vezf1, VN1R4, Vsig10l, Wbp2nl, Wdr73, Wfdc9, Xpnpep2, Yars2, Yes1, Zfp467, Zfp689, Zfpm2, ZNF558, ZNF726, ZNF780B,
Zscan5b

Down-regulated or lower (300):
Bbs7, Rnf167, Ascc2, Gng11, Tipin, Bcl2l2, C6ORF203, Agfg2, Dlx1, Eif4a3, Plekha1, Appbp2, Olfml2b, Ap3s1, Gask1a, Fbxo8, Trappc2l, Usp48, Jmjd8, Angel2, Rabl2, Qrich1, Rab22a, Kmt5c, Cbx5,
Kifc1, Paics, Cfap68, Egr4, Mrps28, Stn1, Enox2, Lig1, Cant1, Rps6kl1, Aldh18a1, Tmed4, Cfap263, Rexo2, Fabp5, Ncstn, Tfpt, Exoc7, Trafd1, Dhx30, Sf3a1, Bbox1, Tfcp2, Txndc5, Ears2,
Mcrs1, Tomm6, Zxdc, Retreg1, Dcdc2a, Zmat5, Hdac6, Riox2, Heatr1, Pex5, Fis1, Dhcr7, Slc16a4, Hax1, Snrnp27, Cnot6l, Odf2l, Pdgfa, Osgin1, Tbck, Ybx1, Slc33a1, Mical2, Coq8b, Atp11b,
Ptgr2, Nmb, Phf23, Tmlhe, Srbd1, Myo5b, Gpr85, Hsd17b10, Vps72, Cnot1, Acads, Lman2l, Lmo7, Dhrs11, Nab1, Xrcc6, Nfu1, Dnajb4, Gmfb, Trh, Trmt6, Prkag2, C19ORF43, Tbxas1, Syt4,
Sfrp2, Ercc4, Spryd4, Tmem9b, Edf1, Crim1, Zfp42, Sec63, Zfp148, Phkb, Fam162a, Thop1, Mrpl32, Pfdn2, Plod2, N4bp2l1, Gtf3c5, Rin2, Slc25a22, Hsd17b13, Vps37c, Ift52, Stc1, Hip1, Proz,
Mms19, Nol11, Snrpd2, Abhd2, Kti12, Ilkap, Fdps, Evi2b, Glo1, Haus8, Tmem39b, Tmem186, C17ORF70, Spcs2, Rpn1, Ddah2, Comt, Negr1, Tpp1, Manbal, Rnps1, C5ORF30, F2, Polr2b, Aimp2,
Cpsf3, P4ha2, Ube2a, Poc1a, Pan3, Gls, Arhgdig, Col2a1, Eif2s1, Map3k11, Ipo13, Ftsj3, Marco, Galnt11, Epm2aip1, Use1, Clip4, C19ORF47, Erp29, Anln, Nucb2, Mrps12, Dtnbp1, Vkorc1l1, Txn1,
Lag3, Mapre1, Plbd1, Setd5, ISY1-RAB43, Crtc2, Eif2b4, Carm1, Bag2, Ecsit, Nhp2, Fkbp3, Arhgdia, Ormdl3, Mep1a, Vps54, Sptlc1, Exosc2, Sh3kbp1, Mrps23, Top3b, Cd99l2, Ttl, Emilin2, Prelid3b,
Arf3, Mthfr, Tbrg4, C15ORF57, Pcgf6, Arf6, Rnf121, Adh7, MZT2A, Bid, Abcd4, Pcmtd1, Fgd2, Abhd12b, Dync1li1, Ech1, Tcta, Clptm1l, Eif2b2, Lcmt1, Mpnd, Kcnv2, Terf1, Zfp410, Fam53a,
Yap1, Rps13, C1ORF35, Cdc34, Nol3, Emd, Zdhhc5, Gtf3c2, Mrpl20, Lias, Crh, Arl4a, Fdft1, Oma1, Actn4, Uso1, Hsd3b7, Eefsec, Hmx3, Rala, Pak3, Polr3c, C1ORF85, Slc26a8, Smg5,
Prkch, Lime1, Adi1, Rab3b, Gtf2h2, Nsun5, Tmeff1, Cbr1, Myh4, C17ORF80, Pnpla2, Lcp1, Ankmy2, Abhd16a, SULT1C3, ZNF764, Cd8b1, Rpl18a, Ptdss2, Trmt5, Cdo1, Thoc3, Larp1, Mlf1, Rps19,
UGT1A3, Scrg1, Cmpk1, Lmbrd1, Homer2, L2hgdh, Thra, Hook3, Dnaja4, Cntn1, Klhl26, Armc8, Rad54l, Pik3r4, C3ORF38, Sav1, Entpd5, Cyp51, Cacng4, Fhad1, Ikzf3, Trappc5, Cetn2, Cog2, C21ORF59
